Organism: Mus musculus
Source: Alliance of Genome Resources disease annotations
Evidence codes: IEA electronic annotation

Associated genes (1):
- Kdsr (3-ketodihydrosphingosine reductase): implicated via orthology, IEA based on KDSR (Hsa), TSC10 (Sce)

Disease: erythrokeratodermia variabilis et progressiva 4
An erythrokeratodermia variabilis that is characterized by severe lesions of thick scaly skin on the face and genitals, as well as thickened, red, and scaly skin on the hands and feet and that has material basis in compound heterozygous mutation in the KDSR gene on chromosome 18q21.
Identifier: DOID:0080250
Synonyms: EKVP4
Parent terms: is a erythrokeratodermia variabilis; is a autosomal recessive disease
